Organism: Mus musculus
Source: miEAA, NPInter precursor

microRNAs (1):
- mmu-mir-34a

microRNA set: HOTAIR
